Gene list: recurrent abscess formation
Species: Homo sapiens
Database: Harmonizome dataset HPO Gene-Disease Associations
Description: An increased susceptibility to abscess formation, as manifested by a medical history of recurrent abscesses. (Human Phenotype Ontology, HP_0002722)
Link: http://compbio.charite.de/hpoweb/showterm?id=HP:0002722
Set type: phenotype
Association: gene-phenotype associations by mapping disease genes to disease phenotypes
Measurement: association by data aggregation

Genes (17):
CTSC, ITGB2, NCF1, PSENEN, MNX1, VANGL1, PSEN1, NCF4, IL10RB, PSTPIP1, IL10RA, FCN3, NCF2, CYBB, CYBA, LYST, BTK
